Organism: Homo sapiens
Source: ChEA3 tissue library, heart
Content: genes co-expressed with the factor in samples of this tissue

Co-expressed genes (300):
SLC35F2, POP1, CHD1L, TMX1, ERI1, ATP11C, ADAM10, STEAP1B, DDX20, MAN2A1, TNPO1, SLC35B4, BCAT1, SRPK1, PAPSS1, TAF1B, ZUP1, DCAF13, NLN, WDR43, SLC37A3, XRN2, GDI2, PPAT, SEC24A,
LRRC8D, DDX31, CCDC77, TOPORS, MTMR2, PRKCI, ZNF281, HAUS6, RARS1, APAF1, RAD54B, TRIM5, FANCB, ZNF616, ZWILCH, GALNT7, NUP205, CD2AP, TRIM37, RPGRIP1L, NUP50, CHEK1, ASCC3, BBS7, BAG4,
HMGCR, MEX3C, ZBTB24, PDCL, DSCC1, PRRC1, MINPP1, CCDC15, NDC1, WDCP, DDX52, SMARCAD1, TOPBP1, YES1, ACTL6A, LDAH, ARL6IP1, UMPS, NXT2, PALS2, EML4, SAMD15, UTP18, ZFP69B, TMTC3,
TLCD3A, CCT5, NPM1, NOC3L, BZW1, NUDCD1, RTL10, ZNF286A, UBA6, PDCD11, ZNF669, CTD-2561J22.2, ADAMTS12, ZNF473, WDR75, RRP1B, ZKSCAN4, RAD18, WDFY1, ZW10, FMNL2, ZNF702P, IARS1, GTF2E1, CLTC,
MASTL, CAPZA1, PGM3, PRPF40A, EXTL2, MREG, ALDH18A1, E2F3, TMEM181, UCK2, TATDN2P2, GTF2H3, SKIL, STT3A, CCDC138, ZMYM1, NIP7, AP3B1, KYAT3, CYFIP1, ZNF391, ZDHHC13, ELAPOR2, RCN2, TMEM243,
BORA, ZNF749, CSE1L, BUB3, PI4K2B, NIPA2, SMC6, DBF4, ZBED4, POFUT3, PWP1, PGM2, RAI14, IFT52, CDK7, CSTF3, SLC30A6, FLNB, PAWR, SPRING1, SLC71A1, HMGXB4, KIAA0753, HPS3, EXOSC3,
WDHD1, DIAPH3, C1GALT1, CCNJ, WDR11, ABHD17B, TAF2, COPB1, YARS2, LARS1, GALNT4, GSTCD, GXYLT1, SUV39H2, JADE3, CNN3, NETO2, SDAD1, TIPIN, B4GALT4, RP2, GFPT1, MTHFD1L, DDIAS, CPSF3,
PGBD1, MYO6, ARF3, ZNF92, DCTN5, TPGS2, CLP1, TGFBR1, RFWD3, LPIN2, ZNF195, GMFB, AMMECR1, GSKIP, STIL, KPNB1, CIP2A, AGPS, PHAX, ACACA, XRCC5, IPO5, ZNF627, ARL6IP6, BNIP3P17,
PLK4, NUDT5, PGM2L1, NCAPG2, WAPL, FBXO5, FIRRM, BLMH, FANCI, ACAT2, CTPS1, GNAQ, TGIF1, SF3A3, CAD, PPP4R1, MPZL1, RUMY2, ADAT2, CHEK2, VPS4B, AASDH, ABRACL, CEP170, DOCK7,
RPS6KC1, ENTPD7, OSBPL3, RAN, ZBTB33, SLBP, TCF20, ZNF35, PSMD5, MIS18BP1, FAM234B, DNA2, ZDHHC20, VPS33B, ZNF836, GOLPH3L, SRBD1, MYO19, TRIP13, OTUB2, DZIP1, TLCD1, SPDL1, LTA4H, ACLY,
DDX55, NUDT11, MSH6, RNGTT, QSOX2, C4orf46, PNPLA3, DDX18, FANCD2, SSR1, COPB2, IDH1, DEPDC1B, NRCAM, TAF4B, RNF182, NRG1, GALNT1, PPIA, ZSWIM3, NCAPG, VMA21, PWWP2A, TAF5, ZIK1,
HS2ST1, NALF1, ZFYVE9, ARHGAP11A, PLRG1, FLVCR1, YIPF5, DDX47, NFE2L3, HACL1, TCP11L1, ADAM17, CBX1, VPS41, MTF2, ZKSCAN5, PCGF6, CENPK, SLC38A2, KLHL9, BMAL2, ACTR2, ZNF146, CABLES1, GGCX

Transcription factor: ZNF215 (zinc finger protein 215)
